peptidyl-proline 4-dioxygenase activity
Homo sapiens, Gene Ontology annotations

Catalysis of the reaction: peptidyl L-proline + 2-oxoglutarate + O2 = peptidyl trans-4-hydroxy-L-proline + succinate + CO2.

Identifier: GO:0031545
Parent terms: is a peptidyl-proline dioxygenase activity
Child terms with annotated genes: procollagen-proline 4-dioxygenase activity (4); hypoxia-inducible factor-proline dioxygenase activity (4)
Aspect: molecular function
Evidence codes: EXP inferred from experiment; IBA biological aspect of ancestor; IDA direct assay; IEA electronic annotation

Genes annotated directly (3):
- EGLN1 (egl-9 family hypoxia inducible factor 1): enables, IBA
- EGLN2 (egl-9 family hypoxia inducible factor 2): enables, EXP PMID:11595184; IDA PMID:11598268; IDA PMID:12039559; EXP PMID:15925519; 4 more
- EGLN3 (egl-9 family hypoxia inducible factor 3): enables, IDA PMID:11598268; EXP PMID:21483450; EXP PMID:21620138; EXP PMID:22797300; 3 more

Further genes annotated to more specific terms (5):
- P4HA1 (prolyl 4-hydroxylase subunit alpha 1)
- P4HTM (prolyl 4-hydroxylase, transmembrane)
- P4HB (prolyl 4-hydroxylase subunit beta)
- P4HA2 (prolyl 4-hydroxylase subunit alpha 2)
- P4HA3 (prolyl 4-hydroxylase subunit alpha 3)
